Gene set: PMC1974879__F1
Species: Homo sapiens
Database: Harmonizome dataset PFOCR Pathway Figure Associations 2024
Description: Transcriptional profile of Rous Sarcoma Virus transformed chicken embryo fibroblasts reveals new signaling targets of viral-src (Pathway Figure Optical Character Recognition, )
Study: PMC1974879
Link: https://pfocr.wikipathways.org/figures/PMC1974879__F1.html
Set type: pathway
Association: protein-pathway associations extracted from figures in published literature
Measurement: association by literature curation

Genes (10):
TGFB3, AHNAK, FST, TFPI, PLAU, DIO2, ALOX5, SRC, TGFBI, FHL1
